Organism: Homo sapiens
Source: Harmonizome dataset DisGeNET Gene-Disease Associations
Set type: disease
Association: gene-disease associations curated from genetic association studies
Measurement: genetic association by data aggregation from genome-wide association and other genetic association studies

Genes (159):
ACBD6 ADK ADRA2B AGTR2 AHI1 ALDH5A1 AP4B1 AP4E1 AP4M1 APC ARL14EP ASCC3 ASCL1 BBS7 BDNF BHLHE23 C12orf57 CA8 CACNA1G CALCA CAPN10 CASP2 CCBE1 CCNA2 CD38
CDKL5 CHD8 CHL1 CIC CNDP1 CNKSR1 COL18A1 COQ5 DCC DEAF1 DISC1 DNMT3A DOCK8 DYNC1H1 EEF1B2 ELP2 ENTPD1 ERLIN2 EZR FASN FGFR2 FMR1 FOLR1 FOXG1 FRY
GAMT GNAS GON4L GRIN2B H3-4 H4C2 H4C3 HDAC4 HEXA HYCC1 INPP4A INPP5E KANSL1 KCNA2 KDM5A KDM5C KDM6B KIF7 KIFBP L2HGDH LAMA1 LARP7 LETM1 LINS1 MAN1B1
MCC MECP2 MED13L MEF2C METTL23 MFSD2A NAA15 NAGLU NALCN NDST1 NF1 NRXN1 NRXN3 NSD1 NTF4 NTNG2 PARP1 PAX6 PDHX PECR PEX6 PHIP PLEKHG2 PMM2 POLR3B
PRKCG PRKRA PRRT2 PTCH1 PTCHD1 PTEN RAB39B RAB40AL RAB40C RABL6 RAI1 RALGDS RGS7 RNF113A SC5D SCAPER SCN1A SCN2A SCN8A SETBP1 SHANK1 SHANK2 SHANK3 SIN3A SLC2A1
SLC31A1 SLC4A10 SLC9A6 SNRPN SNX14 SRD5A3 SRGAP3 STAG1 STRA6 SURF1 SYNGAP1 TAF2 TBCD TH TMCO1 TMEM135 TRMT1 TSEN2 TSEN34 TSEN54 TTI2 TUBB3 UBR7 UROC1 VIP
VRK1 WASF1 WDR45B WDR62 YY1 ZBTB40 ZCCHC8 ZMYM2 ZNF526

Gene list: Profound Mental Retardation
Link: https://www.disgenet.org/browser/0/1/0/C0020796
